Organism: Homo sapiens
Source: Rat Genome Database disease ontology annotations
Evidence codes: IAGP association of genotype and phenotype

Genes annotated directly (1):
- CSGALNACT1 (chondroitin sulfate N-acetylgalactosaminyltransferase 1): IAGP from ClinVar; IAGP from OMIM; IAGP from ClinVar PMID:25741868; 2 more

Disease: SKELETAL DYSPLASIA, MILD, WITH JOINT LAXITY AND ADVANCED BONE AGE
A disease characterized by mild skeletal dysplasia, joint hypermobility, and advanced bone age. Shortness of long bones is evident prenatally, and patients exhibit short stature and relative macrocephaly.
Identifier: DOID:9008465
Synonyms: CSGALNACT1-RELATED CONDITION; mild skeletal dysplasia with joint laxity and advanced bone age; SDJLABA
Parent terms: is a Familial Joint Laxity; is a Macrocephaly; is a Dwarfism
